protamine
Homo sapiens, Harmonizome dataset GeneRIF Biological Term Annotations

Set type: biological term
Association: gene-biological term associations from literature-supported statements describing functions of genes
Measurement: association by literature curation

Genes (7):
FGF2 HGF LBR PRM1 PRM2 PRM3 YBX2
